Relations of Homo sapiens SUB1 in MSigDB transcription factor motif sets, through Pathway Commons

SUB1 has its expression controlled by ESRRA; GTF2A1; GTF2A2; MYC; SRF.